Relations of Homo sapiens LINC00668 in curated interaction databases, through Pathway Commons

LINC00668 interacts with AGO2 (BioGRID) [PMID 31233752].